# SJ6986

Organism: Homo sapiens
Source: Probes & Drugs

Targets (4):
- CRBN (cereblon): biochemical pActivity 7.82
- DDB1 (damage specific DNA binding protein 1): biochemical pActivity 7.82
- GSPT1 (G1 to S phase transition 1)
- GSPT2 (G1 to S phase transition 2)
